# penicillin biosynthetic process

Organism: Aspergillus nidulans FGSC A4
Source: Gene Ontology annotations
Aspect: biological process
Evidence codes: IDA direct assay; IEA electronic annotation; IGI genetic interaction; IMP mutant phenotype

The chemical reactions and pathways resulting in the formation of any antibiotic that contains the condensed beta-lactamthiazolidine ring system.

Genes annotated directly (15):
- mpkB (mitogen-activated serine/threonine-protein kinase mpkB): acts upstream of or within, IMP PMID:18378656
- fadA: acts upstream of or within, IMP PMID:11069688
- palB: acts upstream of or within, IMP PMID:2037230
- palF: acts upstream of or within, IMP PMID:2037230; IMP PMID:6361214; IMP PMID:792389
- pkcA (protein kinase C pkcA): acts upstream of or within, IMP PMID:16598003
- acvA: acts upstream of or within, IDA PMID:2645274; IMP PMID:2645274; IMP PMID:8277946; IMP PMID:9003303 | involved in, IEA
- ANIA_06775 (protein aatB): acts upstream of or within, IMP PMID:18942174; IMP PMID:19151327
- ANIA_01202 (protein ndxA): acts upstream of or within, IMP PMID:22801369
- palA: acts upstream of or within, IMP PMID:2037230; IMP PMID:6361214; IMP PMID:792389
- ANIA_10215 (uncharacterized protein): acts upstream of or within, IMP PMID:19151327
- penDE: involved in, IEA | acts upstream of or within, IMP PMID:18942174
- palC: acts upstream of or within, IMP PMID:2037230
- ANIA_03034 (protein suAprgA1): acts upstream of or within, IGI with AspGD:ASPL0000037093, AspGD:ASPL0000041558 PMID:10583968; IMP PMID:10583968
- ipnA: acts upstream of or within, IDA PMID:3319778
- fphA (protein fphA): acts upstream of or within, IMP PMID:20816830

Identifier: GO:0042318
Synonyms: penicillin anabolism; penicillin biosynthesis; penicillin formation; penicillin synthesis
Parent terms: is a beta-lactam antibiotic biosynthetic process; is a penicillin metabolic process; is a sulfur compound biosynthetic process; is a secondary metabolite biosynthetic process; is a monocarboxylic acid biosynthetic process
